Organism: Homo sapiens
Source: RegNetwork

Targets (26):
- CAV1 (caveolin 1)
- CCNE1 (cyclin E1)
- CCNE2 (cyclin E2)
- CDK1 (cyclin dependent kinase 1)
- DHFR (dihydrofolate reductase)
- E2F1 (E2F transcription factor 1)
- E2F2 (E2F transcription factor 2)
- E2F3 (E2F transcription factor 3)
- E2F4 (E2F transcription factor 4)
- E2F5 (E2F transcription factor 5)
- E2F6 (E2F transcription factor 6)
- MYBL2 (MYB proto-oncogene like 2)
- MYC (MYC proto-oncogene, bHLH transcription factor)
- NPDC1 (neural proliferation, differentiation and control 1)
- NRIP1 (nuclear receptor interacting protein 1)
- PCNA (proliferating cell nuclear antigen)
- RB1 (RB transcriptional corepressor 1)
- RBL1 (RB transcriptional corepressor like 1)
- RBL2 (RB transcriptional corepressor like 2)
- RRM1 (ribonucleotide reductase catalytic subunit M1)
- SERTAD2 (SERTA domain containing 2)
- SMAD2 (SMAD family member 2)
- SMAD3 (SMAD family member 3)
- SMAD4 (SMAD family member 4)
- TP53 (tumor protein p53)
- TYMS (thymidylate synthetase)

Regulator: TFDP1 (transcription factor Dp-1)
